microRNA: mmu-miR-26a
Species: Mus musculus
Database: miRecords validated targets

Validated targets (1):
- Ezh2 (enhancer of zeste 2 polycomb repressive complex 2 subunit): PMID 18281287
